Organism: Mus musculus
Source: Gene Ontology annotations
Aspect: biological process
Evidence codes: IEA electronic annotation; IGI genetic interaction; IMP mutant phenotype

Genes annotated directly (8):
- Jhy (junctional cadherin complex regulator): acts upstream of or within, IMP (occurs in ependymal cell; occurs in brain ventricle) PMID:29211732
- Pkhd1 (polycystic kidney and hepatic disease 1): involved in, IMP PMID:19959710
- Sapcd2 (suppressor APC domain containing 2): involved in, IMP PMID:26766442
- Sfrp1 (secreted frizzled-related protein 1): acts upstream of or within, IGI with Sfrp2 (regulates establishment of planar polarity) PMID:19300477; IGI with Sfrp5 (regulates establishment of planar polarity) PMID:19300477; IGI with Vangl2 (regulates establishment of planar polarity) PMID:19300477 | involved in, IEA
- Sfrp2 (secreted frizzled-related protein 2): acts upstream of or within, IGI with Sfrp5 (regulates establishment of planar polarity) PMID:19300477; IGI with Vangl2 (regulates establishment of planar polarity) PMID:19300477; IGI with Sfrp1 (regulates establishment of planar polarity) PMID:19300477 | involved in, IEA
- Sfrp5 (secreted frizzled-related sequence protein 5): acts upstream of or within, IGI with Sfrp2 (regulates establishment of planar polarity) PMID:19300477; IGI with Vangl2 (regulates establishment of planar polarity) PMID:19300477; IGI with Sfrp1 (regulates establishment of planar polarity) PMID:19300477 | involved in, IEA
- Spag6l (sperm associated antigen 6-like): acts upstream of or within, IMP (occurs in ciliated epithelial cell; occurs in middle ear) PMID:25393619
- Vangl2: acts upstream of or within, IGI with Sfrp2 (regulates establishment of planar polarity) PMID:19300477; IGI with Sfrp5 (regulates establishment of planar polarity) PMID:19300477; IGI with Sfrp1 (regulates establishment of planar polarity) PMID:19300477

Further genes annotated to more specific terms (1):
- Sec24b (SEC24 homolog B, COPII coat complex component)

GO term: regulation of establishment of planar polarity
Any process that modulates the rate, frequency or extent of the establishment of planar polarity, the coordinated organization of groups of cells in a tissue, such that they all orient to similar coordinates.
Identifier: GO:0090175
Parent terms: is a regulation of animal organ morphogenesis
Regulates: regulates establishment of planar polarity
Child terms with annotated genes: regulation of establishment of planar polarity involved in neural tube closure (1)
